microRNA set: Heartatrium
Species: Rattus norvegicus
Database: miEAA, Published expressed tissue mature

microRNAs (258):
rno-let-7a-1-3p, rno-let-7a-5p, rno-let-7b, rno-let-7b-3p, rno-let-7c-1-3p, rno-let-7c-5p, rno-let-7d, rno-let-7d-3p, rno-let-7e, rno-let-7f-5p, rno-let-7i, rno-miR-1-3p, rno-miR-1-5p, rno-miR-100-5p, rno-miR-101a-3p, rno-miR-101b-3p, rno-miR-103-3p, rno-miR-106b-5p, rno-miR-107-3p, rno-miR-10a-5p, rno-miR-10b-5p, rno-miR-1188-3p, rno-miR-122-5p, rno-miR-1224, rno-miR-1249,
rno-miR-125a-3p, rno-miR-125a-5p, rno-miR-125b-5p, rno-miR-126a-3p, rno-miR-126a-5p, rno-miR-127-3p, rno-miR-128-3p, rno-miR-129-1-3p, rno-miR-129-2-3p, rno-miR-130a-3p, rno-miR-130b-3p, rno-miR-132-3p, rno-miR-133a-3p, rno-miR-133a-5p, rno-miR-133b-3p, rno-miR-135a-5p, rno-miR-135b-5p, rno-miR-136-5p, rno-miR-139-3p, rno-miR-139-5p, rno-miR-140-3p, rno-miR-140-5p, rno-miR-142-3p, rno-miR-142-5p, rno-miR-143-3p,
rno-miR-143-5p, rno-miR-144-3p, rno-miR-144-5p, rno-miR-145-5p, rno-miR-146a-5p, rno-miR-146b-5p, rno-miR-148b-3p, rno-miR-150-3p, rno-miR-150-5p, rno-miR-151-5p, rno-miR-152-3p, rno-miR-154-5p, rno-miR-15b-3p, rno-miR-15b-5p, rno-miR-16-5p, rno-miR-17-5p, rno-miR-181a-1-3p, rno-miR-181a-5p, rno-miR-181b-5p, rno-miR-181c-5p, rno-miR-181d-5p, rno-miR-184, rno-miR-185-5p, rno-miR-186-5p, rno-miR-188-5p,
rno-miR-18a-5p, rno-miR-190a-3p, rno-miR-190a-5p, rno-miR-191a-3p, rno-miR-192-5p, rno-miR-193a-3p, rno-miR-194-5p, rno-miR-1949, rno-miR-195-5p, rno-miR-196a-5p, rno-miR-196b-5p, rno-miR-196c-5p, rno-miR-199a-3p, rno-miR-199a-5p, rno-miR-19a-3p, rno-miR-19b-3p, rno-miR-200b-3p, rno-miR-200c-3p, rno-miR-201-5p, rno-miR-202-3p, rno-miR-202-5p, rno-miR-203a-3p, rno-miR-204-5p, rno-miR-208a-3p, rno-miR-208a-5p,
rno-miR-20a-5p, rno-miR-20b-5p, rno-miR-21-5p, rno-miR-210-3p, rno-miR-211-3p, rno-miR-211-5p, rno-miR-212-3p, rno-miR-214-3p, rno-miR-218a-5p, rno-miR-219a-5p, rno-miR-22-3p, rno-miR-22-5p, rno-miR-221-3p, rno-miR-222-3p, rno-miR-223-3p, rno-miR-224-5p, rno-miR-23a-3p, rno-miR-23b-3p, rno-miR-24-2-5p, rno-miR-24-3p, rno-miR-25-3p, rno-miR-26a-5p, rno-miR-26b-3p, rno-miR-26b-5p, rno-miR-27a-3p,
rno-miR-27b-3p, rno-miR-28-5p, rno-miR-290, rno-miR-296-5p, rno-miR-298-5p, rno-miR-2985, rno-miR-299a-5p, rno-miR-29a-3p, rno-miR-29a-5p, rno-miR-29b-3p, rno-miR-29c-3p, rno-miR-29c-5p, rno-miR-300-5p, rno-miR-301a-3p, rno-miR-3085, rno-miR-30a-3p, rno-miR-30a-5p, rno-miR-30b-3p, rno-miR-30b-5p, rno-miR-30c-1-3p, rno-miR-30c-2-3p, rno-miR-30c-5p, rno-miR-30d-3p, rno-miR-30d-5p, rno-miR-30e-3p,
rno-miR-30e-5p, rno-miR-31a-5p, rno-miR-320-3p, rno-miR-322-3p, rno-miR-322-5p, rno-miR-324-3p, rno-miR-324-5p, rno-miR-326-3p, rno-miR-328a-3p, rno-miR-328a-5p, rno-miR-329-3p, rno-miR-33-5p, rno-miR-331-3p, rno-miR-331-5p, rno-miR-335, rno-miR-337-3p, rno-miR-338-3p, rno-miR-340-3p, rno-miR-340-5p, rno-miR-342-3p, rno-miR-342-5p, rno-miR-345-5p, rno-miR-347, rno-miR-34a-5p, rno-miR-34b-5p,
rno-miR-34c-5p, rno-miR-350, rno-miR-352, rno-miR-3544, rno-miR-3547, rno-miR-3549, rno-miR-3559-5p, rno-miR-3562, rno-miR-3573-3p, rno-miR-3584-5p, rno-miR-3585-5p, rno-miR-3588, rno-miR-3593-3p, rno-miR-361-3p, rno-miR-361-5p, rno-miR-362-3p, rno-miR-362-5p, rno-miR-363-3p, rno-miR-365-3p, rno-miR-369-3p, rno-miR-369-5p, rno-miR-374-5p, rno-miR-376b-5p, rno-miR-378a-3p, rno-miR-378a-5p,
rno-miR-384-5p, rno-miR-409a-3p, rno-miR-421-3p, rno-miR-423-5p, rno-miR-425-5p, rno-miR-434-3p, rno-miR-449a-5p, rno-miR-450a-5p, rno-miR-451-5p, rno-miR-455-3p, rno-miR-455-5p, rno-miR-466b-2-3p, rno-miR-466b-3p, rno-miR-466b-5p, rno-miR-471-5p, rno-miR-483-3p, rno-miR-483-5p, rno-miR-484, rno-miR-490-3p, rno-miR-490-5p, rno-miR-494-3p, rno-miR-497-5p, rno-miR-499-5p, rno-miR-500-3p, rno-miR-503-5p,
rno-miR-505-3p, rno-miR-505-5p, rno-miR-511-3p, rno-miR-532-3p, rno-miR-532-5p, rno-miR-539-5p, rno-miR-542-3p, rno-miR-542-5p, rno-miR-547-3p, rno-miR-582-3p, rno-miR-582-5p, rno-miR-598-3p, rno-miR-652-3p, rno-miR-652-5p, rno-miR-664-3p, rno-miR-667-3p, rno-miR-672-5p, rno-miR-674-3p, rno-miR-702-3p, rno-miR-7a-1-3p, rno-miR-7a-5p, rno-miR-7b, rno-miR-872-5p, rno-miR-92a-3p, rno-miR-92b-3p,
rno-miR-93-5p, rno-miR-96-5p, rno-miR-98-5p, rno-miR-99a-3p, rno-miR-99a-5p, rno-miR-99b-5p, rno-miR-9a-3p, rno-miR-9a-5p
